# phospholipase D-activating G protein-coupled receptor signaling pathway

Organism: Bos taurus
Source: Gene Ontology annotations
Aspect: biological process
Evidence codes: IEA electronic annotation

A G protein-coupled receptor signaling pathway in which the signal is transmitted via the activation of phospholipase D (PLD) and a subsequent increase in the intracellular concentration of phosphatidic acid (PA).

Genes annotated directly (1):
- CCL5 (C-C motif chemokine ligand 5): involved in, IEA

Identifier: GO:0031583
Synonyms: G-protein signalling, phospholipase D activating pathway; phospholipase D-activating G-protein coupled receptor signaling pathway
Parent terms: is a G protein-coupled receptor signaling pathway
